# GATA1 19941827 CHIPSEQ MEL MOUSE

Organism: Mus musculus (genes given as human orthologs)
Source: ChEA3, literature ChIP-seq library
Content: genes bound by the factor in one published ChIP-seq study

Putative targets (1567):
AASDHPPT, ABAT, ABCA1, ABCA4, ABCB10, ABCC8, ABCG2, ABHD16A, ABHD2, ABHD4, ABI3, ABL1, ABLIM1, ACACA, ACHE, ACKR1, ACOD1, ACOX3, ACOXL, ACP5, ACSF3, ACSL5, ACSS1, ACTL6B, ACTN3,
ACVR1B, ACVRL1, ADAM19, ADAMTS17, ADAMTSL4, ADAMTSL5, ADCK1, ADCY4, ADCY6, ADCY7, ADCY9, ADD1, ADD2, ADD3, ADGRA2, ADGRV1, ADIPOR1, ADIPOR2, ADK, ADM, ADORA3, ADRB2, ADSS1, AFF1, AFF3,
AFF4, AFG3L2, AFMID, AGFG2, AGK, AGMAT, AGO2, AGPAT4, AGR2, AGTR1, AHI1, AHNAK, AIP, AK2, AKAP13, AKAP5, AKAP6, AKT1, ALAD, ALAS2, ALDH1B1, ALDH2, ALDH5A1, ALDH8A1, ALG2,
ALKBH2, ALKBH4, ALKBH8, ALOX5, ALS2, AMBRA1, AMHR2, AMOTL1, ANGPT1, ANGPTL6, ANK1, ANK3, ANKRA2, ANKRD2, ANKRD27, ANKRD34A, ANKRD35, ANKRD36, ANKRD44, ANKRD6, ANKRD9, ANLN, ANO6, ANP32E, ANXA11,
ANXA9, AP1M2, AP1S3, AP2A1, AP2A2, AP4B1, APEH, APH1A, APOC1, APOE, APOLD1, APPL2, AQP1, AQP2, AQP8, AQP9, ARF3, ARFIP1, ARHGAP17, ARHGAP25, ARHGAP31, ARHGAP35, ARHGDIB, ARHGDIG, ARHGEF10L,
ARHGEF2, ARHGEF28, ARHGEF7, ARID1A, ARID1B, ARL3, ARNT, ARPP21, ARRB1, ARSG, ART4, ARV1, ARVCF, AS3MT, ASAP1, ASB1, ASB3, ASIC1, ASIC4, ATAD5, ATCAY, ATF1, ATF3, ATF4, ATG4D,
ATG7, ATP13A2, ATP1A1, ATP1B1, ATP1B3, ATP2A1, ATP2A3, ATP2B1, ATP6V1E1, ATP8A1, ATP8A2, ATP8B1, ATRN, ATXN1, ATXN7, ATXN7L1, B3GAT3, B3GNT3, B4GALT1, B4GALT5, B4GALT6, B9D2, BABAM2, BACH1, BACH2,
BAHCC1, BANP, BAZ2B, BBS4, BBS9, BCAS2, BCAS3, BCCIP, BCKDHB, BCKDK, BCL11A, BCL2, BCL2L1, BCL2L13, BCL9, BCR, BDH1, BFSP2, BIN3, BIRC2, BIRC3, BLM, BLMH, BLTP3B, BLVRB,
BMP10, BMP2K, BMPER, BNIP2, BNIP3L, BNIPL, BOLA1, BOLA3, BPGM, BRD4, BRF1, BRF2, BSG, BSN, BTBD9, BTG1, BTG2, BTRC, BYSL, C2CD3, C3AR1, CABIN1, CACNA1C, CALCRL, CAMK2G,
CAMTA1, CAPN10, CAPN15, CAPNS1, CAPZA1, CAPZB, CARM1, CARS1, CASP2, CASP7, CASS4, CBFA2T3, CCDC12, CCDC126, CCDC27, CCDC47, CCDC6, CCDC63, CCDC88C, CCL17, CCNF, CCR3, CCR4, CCR5, CCRL2,
CD160, CD180, CD200R1, CD226, CD244, CD274, CD38, CD47, CD48, CD81, CD82, CD84, CDC123, CDC14A, CDC37, CDC42EP2, CDC42EP4, CDC42SE1, CDC6, CDCA4, CDH23, CDK19, CDK5RAP2, CDK6, CDK8,
CDKL1, CDKN2D, CDYL, CELA1, CELF2, CELF4, CENPO, CEP164, CEP250, CEP57, CEP68, CEP70, CERS2, CFLAR, CGNL1, CHCHD6, CHD1L, CHEK2, CHL1, CHORDC1, CHPF, CHRM3, CHRM4, CHRNA4, CHRNA9,
CHST1, CIDEB, CISH, CIT, CLCN3, CLCN6, CLEC16A, CLGN, CLINT1, CLK3, CLMN, CLN8, CLP1, CMA1, CMAS, CNNM2, CNR2, COBL, COG2, COL15A1, COL18A1, COL2A1, COL4A2, COL4A3, COL4A4,
COL5A1, COL5A3, COLQ, COMMD1, COMT, COP1, COPG2, COPS4, CORO7, COTL1, COX7A1, CPA6, CPD, CPT1A, CRADD, CRB3, CREB3L1, CREM, CRIP1, CRIP2, CRISPLD2, CRLF3, CSF2, CSF3R, CSNK1D,
CSNK1E, CTBP1, CTSD, CTSE, CTSF, CTSL, CTSS, CTTNBP2, CUEDC1, CUEDC2, CUL4A, CYB5B, CYFIP2, CYP4X1, CYTH3, DAAM1, DAD1, DAP3, DAPK2, DAPP1, DAZAP1, DBT, DBX2, DCAF1, DCAKD,
DCLK2, DCLRE1B, DCPS, DCTN6, DDC, DDOST, DDX19A, DDX23, DEF8, DENND1A, DENND2C, DEPDC1B, DEPDC5, DGKG, DGKZ, DHCR7, DIDO1, DISC1, DISP2, DLGAP1, DLGAP4, DNAH11, DNAJA3, DNAJA4, DNAJB3P,
DNAJB6, DNASE1, DND1, DNM2, DNM3, DNMT1, DNMT3A, DOCK2, DOCK6, DOCK8, DOHH, DOK2, DOP1B, DPF2, DPF3, DPP6, DPY19L1, DPYSL5, DROSHA, DSCAML1, DUS3L, DUSP5, DUSP8, DYM, DYNC1I2,
DYNC2H1, DYNC2I1, DYRK1A, DYRK3, E2F2, E2F4, EAF1, ECM1, ECSIT, EEF2K, EEFSEC, EFHB, EFNA5, EGLN1, EHBP1L1, EHD1, EHF, EIF1, EIF2AK1, EIF3A, EIF3D, EIF3G, EIF4EBP1, EIF4ENIF1, EIF5A2,
EIPR1, ELAVL1, ELF1, ELL2, ELMO3, ELOF1, ELOVL3, EMILIN1, EML3, ENDOD1, ENO1, ENTPD7, EPB41L3, EPHA2, EPHA8, EPHB2, EPHB3, EPHX3, EPOR, ERG, ERMP1, ESF1, ESPN, EVI5, EWSR1,
EXOC3L1, EXOC6, EXOSC10, EXT1, EZH1, FABP1, FAH, FAHD1, FAIM2, FAR2, FARP2, FAT3, FBXL12, FBXL19, FBXO11, FBXO34, FCF1, FDPS, FDX2, FECH, FEM1C, FERMT3, FGD5, FHDC1, FHOD3,
FIBCD1, FIG4, FKBP10, FKRP, FLI1, FLT1, FMO5, FNDC5, FNTB, FOXJ3, FOXN3, FOXO1, FOXO3, FOXP3, FRMD4A, FRMD5, FRMPD1, FRRS1, FRYL, FZR1, G6PC1, GAB1, GAB2, GABBR2, GABPB2,
GADD45A, GALNS, GALNT10, GALNT6, GALNT7, GAMT, GAN, GANC, GAS2L1, GAS7, GATA1, GATA2, GBX1, GCDH, GCG, GCHFR, GCNT1, GEMIN7, GFAP, GFOD1, GFPT2, GFRA1, GINS4, GLA, GLG1,
GLIPR2, GLIS1, GLRA1, GLRX5, GMPR, GNA11, GNA12, GNA14, GNAL, GNAQ, GNAT2, GNAZ, GNGT2, GNL2, GNPAT, GNPDA1, GOLGA7, GOLPH3, GOLPH3L, GOT1, GP1BA, GP9, GPAM, GPLD1, GPM6B,
GPN3, GPR132, GPR146, GPX1, GPX4, GRAMD1A, GRAMD1C, GRB10, GRB2, GRHL2, GRHL3, GRK5, GRK6, GRM8, GRTP1, GSE1, GSG1L, GSTO2, GTF2A2, GYPA, GYPC, H2AC20, H2BC21, H2BP2, H4C14,
HACE1, HAGH, HARS1, HAVCR2, HDAC11, HDGF, HDHD5, HDLBP, HEATR1, HEMGN, HEMK1, HERC4, HES2, HEXIM2, HGFAC, HIC2, HIPK1, HK1, HKDC1, HLCS, HMBS, HNRNPH2, HORMAD1, HPCAL1, HPD,
HPS4, HRH2, HRH4, HS3ST3A1, HSCB, HSPA4, HSPBAP1, HSPD1, ICA1, ICA1L, ICAM1, ICAM2, ICAM4, ICAM5, IDH1, IFIH1, IFITM5, IFNGR2, IFT20, IGF1R, IGF2R, IGFBP6, IKZF1, IL10RA, IL15,
IL17B, IL1R1, IL3, IL33, IL4, IL9R, ILF3, INPP5A, INPP5B, INSIG1, INSL6, INTS2, INTS6L, INTU, IQCK, IQGAP2, IRAG1, IRAG2, IRAK4, IRGQ, ISCA1, ITGA2B, ITGA4, ITGB3, ITGB5,
ITGB7, ITSN1, ITSN2, IVNS1ABP, JAK2, KANK2, KAT2B, KATNAL1, KBTBD3, KCNB1, KCND1, KCNE3, KCNH6, KCNJ5, KCNK1, KCNN3, KCNN4, KCNQ2, KCTD10, KDR, KEAP1, KEL, KHDRBS3, KHK, KIF13A,
KIF1A, KIF26A, KISS1R, KIT, KLF1, KMT2B, KMT2C, KMT5C, KRI1, KSR1, KSR2, LAMP1, LANCL1, LAPTM4A, LARGE1, LBX2, LCLAT1, LCP1, LCP2, LDB1, LDLR, LDLRAD3, LEO1, LGALS1, LGALS3BP,
LGR5, LIMK2, LIMS1, LIPC, LMNA, LPCAT1, LPCAT3, LRBA, LRP4, LRP5, LRRC27, LRRC43, LRRC47, LRRC8B, LRRC8C, LRWD1, LTB4R, LTB4R2, LTBP1, LY6G5C, LY6G6D, LY6G6E, LY86, LYL1, LYSMD1,
MACF1, MACROD1, MADD, MAFK, MAGI3, MAML3, MAN1B1, MANBAL, MAP2K6, MAP3K1, MAP3K3, MAP3K5, MAP3K6, MAPKAPK3, MARK1, MARK2, MBNL1, MBOAT2, MBOAT4, MBP, MBTPS1, MC1R, MCL1, MDGA1, MDGA2,
MED12, MED16, MED17, MED20, MED29, MEF2D, MEGF11, MEIS1, MEPCE, METTL6, MFAP2, MGAT4A, MGAT5, MGRN1, MGST3, MICAL3, MICALL2, MICU2, MIEF1, MINPP1, MITF, MKNK1, MLLT11, MMP14, MMP15,
MMP27, MMP8, MOB1B, MOB3A, MOB3C, MORN1, MOV10, MPHOSPH9, MPPE1, MPST, MPZL2, MRE11, MRM1, MRPL4, MRPL52, MRPS21, MRTFA, MSMB, MSMO1, MST1, MT1A, MTA1, MTFR1, MTHFD1, MTHFR,
MTMR2, MTMR3, MTSS1, MUC1, MXI1, MYLK, MYO15A, MYO18A, MYO5B, N4BP2L1, NAGA, NAT9, NAV2, NCK2, NCOA2, NCOA3, NCOA4, NDEL1, NDRG3, NDST1, NDST2, NDUFA10, NDUFS3, NECAP2, NECTIN2,
NEDD4, NEDD4L, NEK6, NEK8, NFATC1, NFE2, NFIA, NFIX, NFKB1, NFKB2, NFX1, NFYA, NINJ1, NIPA1, NIPBL, NLGN1, NLGN3, NMNAT2, NMRK2, NOCT, NOS1AP, NOS3, NOTCH1, NOTCH2, NPL,
NPLOC4, NPRL3, NPSR1, NR1I3, NR1I4, NRAP, NRF1, NRG3, NRIP1, NRP1, NRTN, NRXN3, NSD3, NSF, NSL1, NSMAF, NSMCE1, NT5C2, NT5C3A, NT5C3B, NTN3, NTN4, NUDCD3, NUDT14, NUDT3,
NUP133, NUP160, NYX, OAF, OAS3, ODAD3, ODC1, ODF2L, OIT3, OPA3, OPTC, ORAI3, ORMDL3, OSBPL1A, OSBPL6, OTOF, OTUB2, OTUD5, P2RX1, P2RX3, P2RX7, P2RY14, P4HA1, P4HA2, PACS2,
PACSIN2, PADI1, PADI3, PAF1, PAN3, PANX1, PAQR7, PAQR9, PARD3, PARP11, PARP14, PARP6, PARVB, PARVG, PAX5, PAX7, PBX1, PCCA, PCDH7, PCGF1, PCNX2, PCYT1A, PDCD1, PDCD11, PDCD1LG2,
PDCD4, PDE10A, PDE4A, PDE4D, PDE4DIP, PDE6B, PDIA2, PDIK1L, PDZD2, PDZK1, PDZK1IP1, PFKL, PFKM, PGAM1, PGAM2, PGBD5, PGC, PGGHG, PGM5, PHACTR4, PHF13, PHF21A, PHGDH, PI16, PI4KB,
PIAS3, PIBF1, PIGG, PIGK, PIGN, PIGQ, PIK3CB, PIK3CD, PIK3R2, PIK3R6, PIN1, PIP4K2A, PIP5K1A, PIP5K1B, PITPNC1, PITPNM1, PITPNM2, PITX3, PIWIL4, PKD1L2, PKD2L2, PKHD1L1, PKLR, PKM, PLCB2,
PLCG2, PLD4, PLEK, PLEK2, PLEKHA3, PLEKHA4, PLEKHA6, PLEKHG3, PLEKHG5, PLEKHM3, PLEKHO1, PLEKHO2, PLIN2, PLSCR3, PLXNA1, PLXNA2, PLXNA4, PLXNC1, PNKD, PNPO, POFUT1, POFUT2, POLR1E, POLR2B, POLR2E,
POLR3G, POLR3GL, POPDC2, POR, POU2F3, PPAN, PPARGC1B, PPCS, PPFIA1, PPM1A, PPM1D, PPM1E, PPM1L, PPOX, PPP1R10, PPP1R13B, PPP1R3F, PPP1R9B, PPP6R1, PPY, PRAM1, PRCP, PRDX2, PRDX3, PREP,
PRKAB1, PRKAG2, PRKAR2B, PRKCA, PRKCE, PRKCI, PRKCQ, PRKCSH, PRKCZ, PRKN, PROCR, PROK1, PROKR1, PRR13, PRUNE1, PSAT1, PSD, PSENEN, PSMB2, PSMC3, PSMD4, PSME2, PSMF1, PSTPIP2, PTBP3,
PTGDR2, PTK2B, PTP4A3, PTPN12, PTPN22, PTPRA, PTPRB, PTPRE, PTPRJ, PTPRN2, PTPRS, PUM1, PUS7L, PXN, PYCR2, QTRT1, RAB11B, RAB11FIP1, RAB11FIP4, RAB13, RAB36, RAB3D, RAB3IL1, RAB40C, RAB4A,
RAB5C, RAB6B, RABEPK, RAC2, RAD51, RAD51B, RAD52, RALB, RALGPS1, RAMP1, RANBP10, RANBP3, RAP1A, RAP1GAP, RAP1GAP2, RAPGEF1, RAPGEF3, RARA, RASAL1, RASGEF1C, RAVER1, RBM19, RBM34, RBM38, RBM45,
RBP2, RCC2, RECQL5, RELN, RELT, RFTN1, RFX2, RGL1, RGL2, RGS11, RGS12, RGS18, RGS6, RGS7BP, RHAG, RHBDD1, RHOF, RIN3, RMND1, RNASE6, RNASEH2A, RNF123, RNF125, RNF130, RNF144B,
RNF167, RNF181, RNF31, RNF43, ROM1, ROPN1L, ROS1, RP9, RPH3AL, RPL13A, RPL32, RPP25, RPS27, RPS6KA1, RPS6KA2, RPS9, RRBP1, RREB1, RRP1, RSBN1, RSBN1L, RSPRY1, RUNX1, RUNX2, RUNX3,
RXRA, RYBP, RYR1, S100A3, S100A4, S100A5, S100A6, S1PR1, S1PR2, S1PR5, SACS, SAMD14, SAMD7, SAMM50, SASH3, SBK1, SCARB1, SCHIP1, SCN10A, SCN11A, SCNM1, SCRN1, SCRN2, SCUBE2, SDHB,
SDK1, SDK2, SDSL, SEC14L2, SEC23A, SEC23IP, SEC61B, SEMA4B, SEMA6C, SENP6, SENP7, SERGEF, SERINC4, SESN3, SFI1, SFXN4, SFXN5, SGCG, SH3TC2, SIDT1, SIK2, SIPA1L2, SIPA1L3, SIVA1, SLA,
SLAMF7, SLC11A2, SLC12A4, SLC12A9, SLC14A2, SLC16A10, SLC17A4, SLC18A2, SLC1A2, SLC1A3, SLC1A7, SLC22A20P, SLC22A23, SLC22A3, SLC22A4, SLC22A8, SLC23A3, SLC24A1, SLC25A21, SLC25A23, SLC25A28, SLC25A38, SLC26A9, SLC29A1, SLC2A3,
SLC2A7, SLC2A9, SLC30A10, SLC32A1, SLC35C1, SLC35F3, SLC38A10, SLC38A12, SLC38A8, SLC39A13, SLC39A8, SLC41A3, SLC43A1, SLC43A3, SLC44A2, SLC46A1, SLC46A3, SLC49A4, SLC4A1, SLC5A2, SLC6A4, SLC6A9, SLC7A1, SLC7A5, SLC7A7,
SLC9A1, SLCO2B1, SLCO3A1, SMAD1, SMAP2, SMARCA4, SMCR8, SMTNL1, SMTNL2, SMYD1, SNCA, SND1, SNN, SNRPD3, SNTG1, SNX3, SNX30, SOAT2, SOBP, SORBS1, SOX5, SOX6, SP100, SP110, SP140,
SP4, SP6, SPAG17, SPATA2L, SPC24, SPDEF, SPECC1, SPECC1L, SPEF1, SPINK4, SPINT1, SPPL3, SPTY2D1, SRGAP2, SRGAP3, SRM, SRPK1, SRRT, SSBP3, SSH1, ST3GAL1, ST3GAL2, ST3GAL3, ST3GAL4, ST3GAL5,
ST3GAL6, ST6GALNAC3, ST6GALNAC5, ST7L, ST8SIA1, ST8SIA4, STAB2, STAT3, STEAP3, STIM2, STIP1, STK11, STK24, STK25, STK3, STN1, STOM, STRN4, STX1A, STX7, STX8, SUFU, SUN1, SV2A, SVIL,
SYNE2, SYT2, SYTL3, TAB1, TAF1C, TAF1D, TAOK3, TAP2, TAPBP, TAPT1, TARS1, TARS2, TBC1D1, TBC1D14, TBC1D15, TBC1D22A, TBC1D24, TBC1D2B, TBC1D8, TBCC, TBCE, TBCEL, TBX15, TBX4, TBX5,
TBXAS1, TCEA2, TCF20, TCF7L2, TENM4, TENT4A, TEX2, TFB2M, TFDP1, TG, TGFA, TGFB1, TGFBR3, TGIF2, TGM2, THAP3, THRA, THSD4, THSD7B, TIAM1, TIGD4, TIMELESS, TK1, TK2, TLCD1,
TLCD4, TLX2, TMBIM1, TMBIM6, TMC2, TMCC2, TMCC3, TMCO4, TMED1, TMEM120B, TMEM123, TMEM131, TMEM139, TMEM140, TMEM14C, TMEM150A, TMEM154, TMEM179, TMEM181, TMEM184A, TMEM198, TMEM205, TMEM86B, TMEM9, TMEM91,
TMOD1, TMPRSS6, TNFAIP1, TNFAIP2, TNK1, TNK2, TNRC6B, TOM1L1, TOMM20, TOP3A, TOPBP1, TOX2, TPH1, TPH2, TPM1, TRAIP, TRAK1, TRAK2, TRAPPC12, TRAPPC2L, TRAPPC9, TREML4, TRERF1, TRH, TRIM10,
TRIM15, TRIM46, TRIM9, TRIO, TRIP6, TRMT1, TRPM1, TSNAXIP1, TSPAN32, TSPAN33, TSPAN5, TSPOAP1, TSPYL3, TST, TTC13, TTF2, TTYH3, TUBB1, TUBB3, TULP2, TUT7, TXNIP, TXNRD2, TYK2, UBA7,
UBAC2, UBASH3B, UBE2L6, UBE2V1, UBE3B, UBL3, UBL5, UBLCP1, UBP1, UBTD1, UCK2, UCKL1, UCP3, UFSP1, UGT1A1, UGT1A10, UGT1A5, UGT1A9, UNC13D, UNG, UNK, UPP1, UROS, USO1, USP10,
USP2, USP20, USP21, USP25, USP4, USP40, USP46, USP7, UTRN, VAMP5, VAMP8, VANGL1, VDAC2, VIT, VKORC1, VPS13C, VPS13D, VPS37B, VPS45, VPS72, VSTM2L, VWF, WBP2, WDFY3, WDHD1,
WDR13, WDR37, WDR59, WIPF1, WIPF2, WIPI1, WNT3A, WRAP53, WWC2, XPNPEP1, XPO6, XPO7, XYLT1, YIPF2, YPEL1, YPEL4, YWHAZ, ZBTB16, ZBTB38, ZBTB43, ZBTB5, ZC3HAV1, ZCCHC7, ZCWPW1, ZDHHC17,
ZDHHC19, ZDHHC5, ZFAND3, ZFAND6, ZFP36, ZFPM1, ZFYVE27, ZFYVE28, ZMAT5, ZMIZ1, ZMYND12, ZMYND8, ZNFX1, ZRSR2P1, ZSCAN22, ZYX, ZZZ3
